# cellular response to brain-derived neurotrophic factor stimulus

Organism: Sus scrofa
Source: Gene Ontology annotations
Aspect: biological process
Evidence codes: IBA biological aspect of ancestor; IEA electronic annotation

A process that results in a change in state or activity of a cell (in terms of movement, secretion, enzyme production, gene expression, etc.) as a result of a brain-derived neurotrophic factor stimulus.

Genes annotated directly (2):
- NTRK2 (neurotrophic receptor tyrosine kinase 2): involved in, IBA
- TMEM108 (transmembrane protein 108): involved in, IEA

Identifier: GO:1990416
Synonyms: cellular response to BDNF stimulus
Parent terms: is a cellular response to nerve growth factor stimulus
